Organism: Homo sapiens
Source: CellMarker 2.0
Tissue: Kidney
Condition: normal

Marker genes (2):
- MZB1 (marginal zone B and B1 cell specific protein): experiment (PMID 35213222)
- SDC1 (syndecan 1): experiment (PMID 32669324)

Cell type: Plasma cell, Kidney
Cell Ontology: CL:0000786
Papers: Harnessing Expressed Single Nucleotide Variation and Single Cell RNA Sequencing To Define Immune Cell Chimerism in the Rejecting Kidney Transplant. Journal of the American Society of Nephrology : JASN 2020 (PMID 32669324) | Urine Proteomics and Renal Single-Cell Transcriptomics Implicate Interleukin-16 in Lupus Nephritis. Arthritis & rheumatology (Hoboken, N.J.) 2021 (PMID 34783463) | Identification of kidney injury released circulating osteopontin as causal agent of respiratory failure. Science advances 2022 (PMID 35213222)
